GO term: pituitary adenylate cyclase-activating polypeptide receptor activity
Species: Macaca mulatta
Database: Gene Ontology annotations
Description: A G protein-coupled receptor that interacts with pituitary adenylate cyclase-activating polypeptide.
Identifier: GO:0001634
Synonyms: PACAP receptor; pituitary adenylate cyclase activating polypeptide receptor; pituitary adenylate cyclase activating protein receptor activity; pituitary adenylyl cyclase activating protein receptor activity
Parent terms: is a G protein-coupled receptor activity
Aspect: molecular function
Evidence codes: IEA electronic annotation

Genes annotated directly (3):
- ADCYAP1R1 (ADCYAP receptor type I): enables, IEA
- VIPR2 (vasoactive intestinal peptide receptor 2): enables, IEA
- VIPR1 (vasoactive intestinal peptide receptor 1): enables, IEA
